Organism: Homo sapiens
Source: miEAA, NPInter mature

microRNAs (8):
- hsa-miR-3195
- hsa-miR-376a-5p
- hsa-miR-3155a
- hsa-miR-4279
- hsa-miR-885-3p
- hsa-miR-484
- hsa-miR-2276-3p
- hsa-miR-4287

microRNA set: MPND
